Phenotype: chemical compound excretion: increased (ethyl acetate)
Species: Saccharomyces cerevisiae S288C
Database: Saccharomyces Genome Database phenotype annotations
Parent terms: is a chemical compound excretion: increased

Genes whose perturbation gives this phenotype (1):
- ATF1 (alcohol O-acetyltransferase): overexpression, classical genetics, 9-fold increase relative to vector control PMID:8085822
